methyl salicylate
Homo sapiens, DSigDB

Evidence: PubChem bioassay activity

Targets (1):
- ESR1 (estrogen receptor 1): Potency 23.7101 uM
